Organism: Homo sapiens
Source: ChIP-Atlas target genes
Method: ChIP-seq peaks within 1 kb of the transcription start site, averaged over public experiments; at most 1,000 genes are listed

Genes ranked by mean peak score (1000):
OPA3, ZNF547, TRAPPC2B, THRAP3, EIF4A3, CDK13, EOLA2, RPL9, LIAS, USP37, CNOT9, UBB, UBE3C, ATXN2L, RNASEH2A, API5, PPP1R21, TIPRL, RANBP2, MRPS28, RAB14, GSN, SLC35A4, APBB3, RNF121,
LOC100133315, SPOP, ZDHHC5, KXD1, ZNF571, ZNF540, AHCYL1, RTF2, UBAP2L, LTAP1, WDR45B, GBA1, PNPLA8, EOLA1, TMED10, LYPLAL1, LOC101928764, CLCN3, CLK2, RPL3, TMEM248, FOXJ3, SPAST, PRRC2C, NUP58,
C5orf15, UBE2Q1, IFT52, PPP1R8, RAB10, PRMT9, YTHDC1, UBC, HIKESHI, SINHCAF, ZNF565, ZNF146, MOB1B, CHMP4B, WDR74, EIF1, HNRNPU, HEXIM1, MTIF3, VAPB, BCAS2, CYCS, SPHK2, RPL18, TMEM161B,
FBXL19, ING3, USP36, ORC5, PPP1R15B, RPS13, NUP107, S100A13, CHTOP, PBRM1, GNL3, KIF2C, LRIG2, FIGNL1, CCAR1, TRIM33, CCDC146, GTF2IRD2B, RPL14, C21orf58, ZNF292, CDC42, CCNH, NDC80, METTL4,
PAPOLA, MRFAP1, CDKN2D, TTI1, RPRD1B, CEP78, ASMTL, RPS19, NARS2, RPS3, RTL10, GNB1L, LYSMD3, BNIP3L, KIAA1586, RPL22, PAXBP1, RBM7, C11orf71, MFN2, IMPDH2, IRF3, BCL2L12, ZNF548, NUDT15,
MRPL20, LENG8, CLPB, VILL, ZNF451, ZNF628, SRRM2, CBR4, SKIC2, NELFE, ZBTB2, GUF1, APPBP2, PHF6, MS4A1, EMSY, CAND1, LUC7L2, SNRPG, RPS26, NRBF2, SMARCD2, TBC1D22A, KIFC1, FASTKD1,
CCDC107, RNF187, NUDT5, HUS1, CDC123, IFT140, CRAMP1, RABGEF1, ICE2, ATP6V0B, PCBP2, MOB4, EDF1, WDR33, MRFAP1L1, ARIH1, AHCYL2, PSPH, CCT6A, SPTY2D1, PCNA, RPL21, PACRGL, CTDP1, ZNF77,
TIMM17A, ZNF555, ZNF764, HINT3, FHIP1B, EPRS1, ZNF185, NFE2, PUS7L, IRAK4, PPP1R12B, SERF2, HILPDA, MAN2A2, GOLGA5, METTL15, KIF18A, TBC1D30, GNS, TIMM21, FBXO15, RPL34, CDC73, RPS14, ZNF891,
ZNF10, GMPPB, TIPARP, LOC102724594, U2AF1, OXSR1, RHBDD1, TMEM250, SYNCRIP, DNAJB2, KRR1, RNF34, H3-3B, RUVBL2, GYS1, ARFGEF2, ZNF781, YME1L1, PPP1R12C, MZT1, BORA, TXNDC9, EIF5B, ZNF791, ZNF490,
OXSM, NGLY1, AMZ2, MRPL45, MAN1B1, IL1R1, SDR39U1, PPOX, TEX14, RAD51C, CALR, USP32, ZFYVE19, DNAJC17, WDR89, WDR54, RBM22, C2orf81, CSTF1, AURKA, PPIL4, NMRAL1, HMOX2, ACBD6, SSU72,
NAF1, CCDC138, SERINC3, FMC1-LUC7L2, FMC1, C4orf33, MEF2C, ALKBH3, PSMA1, BAG6, CEP43, VPS37A, CNOT7, TPR, ODR4, UFD1, CDC45, INTS4, HACE1, MCRS1, FKBP1A, MBTPS1, INTS9, HMBOX1, GPR137,
SNX8, MARCHF2, ZBTB35, TSLIG2, TSC22D4, SRSF1, SUMO2, TPRA1, SRCAP, LOC730183, SDE2, TBC1D23, SCLT1, RAB5IF, ZNF76, SCAP, PNPLA6, STARD3NL, N4BP2L2, PCOTH, MIPEP, KIF20A, BRD8, EXOC6B, PSMC5,
FTSJ3, MTO1, RPL27, TRMT10A, MTTP, UBXN4, TAMM41, MTRF1, NDUFAF6, PIKFYVE, GTF2IRD2, RBBP5, HDAC6, RPIA, RPS20, KMT5A, VRK1, CCDC174, YJU2B, P4HA1, SMIM14, SIRT4, AK2, SF3B6, FAM228B,
TTI2, MTF2, DENND4A, ETV3, MCM2, GON4L, HIBCH, GUK1, PTMS, C2orf69, THOC6, HCFC1R1, KHDC4, NSUN6, PABPC1, NACA, GFM1, UBE2S, CHCHD2, EIF3A, MRPL33, POLDIP3, EHMT1, YJU2, R3HDM2,
DYNC2LI1, CNOT10, RAB6A, IBA57, ARL5B, THYN1, ACAD8, PRAME, HERC1, ZNF584, GABPA, ATP5PF, DDX42, CCDC47, DAZAP1, HIRIP3, DHX15, MRPL36, YTHDF2, RGL1, ARPC5, UTP23, LYL1, ANAPC15, RUNX1T1,
DIABLO, CTR9, ARL13B, RBKS, BLOC1S4, BABAM2, ZNF74, EFHB, TRAPPC9, IMMT, PARL, CDK5RAP3, ZBTB37, RTRAF, RPA2, EIF1AD, BANF1, PPP1R11, NSRP1, PNISR, SSBP1, CDK11A, POLR3H, ANK2, POLL,
DPCD, ZFAND2B, TRMT2A, RANBP1, LOC100287896, LIPT2, PPP4R3A, TOMM40, BUB1B, ST6GAL1, CACYBP, CACNB2, RBSN, PRPF40A, CHMP1B, CYP4X1, ILF3, KHDRBS1, ATRN, SLC35A5, ATG3, WARS2, FRK, PCNX3, RIPOR3,
KYAT1, BSDC1, SEC31A, ING5, KDM1A, RAB5A, NOS1AP, ATAD3A, FTSJ1, RFC4, SHPRH, BTNL10P, PAFAH2, TNFAIP1, IFT20, TMEM33, ASCC1, ANAPC16, RRS1, RIC8B, CNOT2, NEBL, RPS3A, PTPN4, TIAL1,
EIF4B, BIRC3, CENPM, C3orf86P, ZNF417, PPIL2, TTC31, CCDC142, CASC3, TBC1D4, LRPPRC, UBAP1, RPL22L1, FAM162A, NDUFB7, ABCB6, RPS29, ARB2A, BROX, AIDA, NBN, KDM3A, ZNF549, YTHDC2, CYB5R4,
GOLGA7, CEP83, XRCC6, DESI1, PARP2, GYPB, CCNL1, NDUFV1, PSMD9, HPD, PPP6R1, BACC1, SLF1, SCNM1, LYSMD1, KIAA0825, HTRA2, FAN1, PPP1R13L, POLR1G, PRPF3, PCNX4, RPS5, ZSWIM7, TTC19,
TBC1D32, PKD1, ALKBH5, MIX23, DHX8, NCDN, KIAA0319L, NFKBID, SELENOI, ADGRF3, ATP6V0A1, SLFN14, PSMB7, TBCEL-TECTA, TBCEL, SEC22C, CCDC7, YARS1, SLIRP, ALKBH1, LIMA1, UTP15, ANKRA2, ZAR1L, TCP1,
MRPL18, BRCA2, NUP155, PA2G4, GPSM3, BCL2L13, SMYD5, RPP14, HTD2, COQ10B, RAD52, PCM1, WHR1, DXO, CAMTA2, RACGAP1, ZNF529, COG3, SPATA2, TCP11L2, GTF2H5, SF3B2, SUPT6H, SDF2, RBM8A,
GRHPR, FAU, SERP1, EIF2A, BRD7, NEK1, RBM18, MRRF, DMAC1, ARL6IP6, C5orf24, DYNC2H1, FKBP8, CLINT1, VHL, NOC4L, DDX51, PPP1R18, WTAP, SOD2, RABGAP1L, PPM1B, RAPGEF5, DHDDS, ESYT2,
ZNF48, KRIT1, ANKIB1, AP1G1, ARL14EP, SBNO1, SRFBP1, UQCC1, MAP3K11, TOGARAM1, KLHL28, MTRNR2L2, FXYD2, ZNF574, SIPA1L1, RBM6, IVNS1ABP, PRRC2B, UVSSA, MATCAP1, KCTD18, EBAG9, MTRR, FASTKD3, NOL7,
MFAP3, FAM114A2, MRPS23, ZNF644, CAP1, WDR46, PFDN6, NDUFC2-KCTD14, NDUFC2, ZNF596, SNRPF, POM121, MTRNR2L8, DSTYK, BCL2L1, ZSCAN5A, NUS1, HDDC2, B3GALNT2, EXO1, CRNKL1, CFAP61, TXNDC11, NFXL1, XRRA1,
SPCS2, ALG14, RLF, SF3A3, PEAK1, HMG20A, VPS18, RELT, PPIH, ZCWPW1, OTUD4, MEPCE, DNAJC5, EIF2B2, POT1, TMEM167B, ZNRD2, ZNF226, ZMAT5, UQCR10, FH, ASXL1, SYPL1, CHD1, ZCCHC24,
IFT46, CRKL, MAP1LC3B2, POLM, TRAPPC4, RPS25, NUF2, SEC61B, ALG2, MAD2L1BP, KBTBD3, AASDHPPT, HSPA9, VTA1, NMBR, TSLIG3A, CSK, PMPCB, GP1BB, MBD1, GMCL1, TMCO1, ITGB3BP, EFCAB7, MRPL40,
HIRA, DNAJC14, CMIP, NSMCE3, EIF3D, ZSCAN31, FABP6, DYSF, PHF12, ORC4, MBD5, TAL1, ZKSCAN2, ZNF184, INTS7, DTL, DNAJC16, USP28, STX6, EXOC4, TRIP12, FBXO36, GYPE, NFAM1, MRPL53,
VIM, TPRKB, IFT38, IFRD2, NME1-NME2, NME1, HMBS, UNK, ERMAP, PARD6A, ERI1, ACD, RABEP2, UPF2, POLR3B, PPP6C, TBL3, SMAP2, ICAM2, WDR7, LOC100289561, NUP214, CD2BP2, COA3, CNTD1,
SOCS7, LMBRD1, GOLGB1, SRSF4, PRUNE1, PEX10, MINDY1, RFX1, LRRFIP2, ETS2, CARNMT1, PRPF6, DNAJA3, NR2C1, TACSTD2, SLC25A37, MMP24OS, MMP24-AS1-EDEM2, GTPBP2, TMCC2, PPP3R1, MRPS17, C1GALT1C1, BAZ1B, RBM3,
TMED7-TICAM2, TMED7, NEK2, STK11, INO80C, DEGS1, CREM, ASXL2, TOMM70, SEM1, LNP1, SNRPE, SMIM12, TTC13, RPS8, SH2B1, C6orf89, SDHD, NUP153, NDUFS7, OCEL1, SEC22A, CDK11B, ATP2C1, SUPT16H,
RING1, DDX41, NKTR, NBPF1, MRPL27, LSM12, KSR1, EME1, UCHL5, RO60, WDPCP, MDH1, VCPKMT, ZNG1E, LARP1, SIVA1, LAPTM4A, SETDB1, CLASP2, CCRL2, ZNF3, MKRN2, NUB1, ZSCAN32, ZNF174,
TDRD7, COX19, PAPSS1, CXXC1, THAP9, TMED5, SLC25A51, SAXO2, OBSL1, INHA, EFL1, CCDC18, CLDN12, ADSS2, ZNF26, PHLPP1, SMG7, MRI1, INO80B, CALM2, WFDC3, DNTTIP1, BIRC2, PRRC2A, MED4,
GSTA4, BDH1, MINDY2, ELL3, UTP25, NUDT17, ADIPOR2, SUPT7L, SLC4A1AP, ZNF302, C9orf85, ATR, ABHD17B, WDR81, CLNS1A, GPATCH8, APEH, TMEM9, FBXO48, APLF, ESCO1, HIBADH, CTDSPL2, ECT2, CARS2,
THAP1, TMEM214, KLHL12, TRMT61B, SREBF2, POLR2J3, MUC1, ACTR5, PDPR, ZNF668, ASB8, HNRNPA2B1, CBX3, SZT2, MED8, MIS18BP1, ESR1, CPPED1, MTIF2, NAMPT, RAB7A, BTRC, NOLC1, EYA3, STAT6,
PAGR1, PTK2, KNOP1, FOXK2, CFLAR, ATP5PO, YKT6, DUS3L, POLG, TMEM101, DDX18, SLC25A3, RPL37, LRP6, TSR1, SGSM2, DRC9, ZFYVE1, UTP6, SAMM50, PGK1, NDUFAF5, ESF1, LZTR1, SNAPC3,
KDM8, DNAJA2, CCP110, SZRD1, MCM10, MSANTD4, CCNI, CCL4L2, CCL4, IL5RA, ZNF408, TSTD2, NCBP1, ARHGAP1, NBEAL1, TIGD2, POLK, CERT1, MALSU1, BIRC6, ERLEC1, ASB3, PIGU, CBLL1, TCFL5,
DLD, AJUBA, XPOT, ZNF225, CCDC71, ZMPSTE24, RHOT1, ATAD2, ZNF331, KLHL20, CBFA2T2, RPL5, PLK3, CCZ1B, APEX2, MRPS10, SOS1, FBL, ZNG1C, RABAC1, P2RX6, CEP128, UBA52, PLEKHG1, PTBP1,
TSNAX, NDUFV2, DCAF1, UBR4, FBXO30, COPS7A, PINX1, IST1, IL6ST, CDIP1, ODF2L, TRIAP1, RAD51, SDHAF2, PPP6R3, CPSF7, PPCDC, IQGAP2, TMA7, CCDC51, CCNT2, ZNF567, VPS26C, SF3B4, ALG6,
ZNF181, ABCB10, ZGPAT, ARFRP1, PARVB, CUL9, ANAPC10, ABCE1, ZNF165, LRRIQ3, FPGT-TNNI3K, FPGT, TMX2, SEC14L1, MED19, DYRK3, CRELD2, AP5Z1, ALG12, DTNA, RPL29, DRC8, SYTL3, SNRNP200, ZC3H10

Factor: MTA2 (metastasis associated 1 family member 2)
